decreased phosphatase activity during cellular response to adenine starvation
Schizosaccharomyces pombe, PomBase single-locus phenotype annotations

A molecular function phenotype in which the observed rate of a phosphatase activity is decreased during a cellular response to adenine starvation.

Identifier: FYPO:0004829
Synonyms: decreased phosphatase activity during adenine starvation; reduced phosphatase activity during cellular response to adenine starvation
Parent terms: is a decreased phosphatase activity

Genes whose perturbation gives this phenotype (8):
- asp1 (inositol hexakisphosphate kinase/inositol pyrophosphate synthase): asp1delta (deletion, Enzyme assay data) PMID:25547512
- pho7 (transcription factor Pho1): pho7delta (deletion, Enzyme assay data) PMID:25547512
- gpa2 (heterotrimeric G protein alpha-2 subunit Gpa2): gpa2delta (deletion, Enzyme assay data) PMID:25547512
- pka1 (cAMP-dependent protein kinase catalytic subunit Pka1): pka1delta (deletion, Enzyme assay data) PMID:25547512
- snf5 (SWI/SNF complex subunit Snf5): snf5delta (deletion, Enzyme assay data) PMID:25547512
- ctf1 (cleavage and polyadenylation specificity factor complex subunit Ctf1): ctf1delta (deletion, Enzyme assay data) PMID:25547512
- dri1 (RNA-binding protein involved in heterochromatin assembly Dri1): dri1delta (deletion, Enzyme assay data) PMID:25547512
- spc2 (signal peptidase subunit Spc2): spc2delta (deletion, Enzyme assay data) PMID:25547512
